Organism: Homo sapiens
Source: Enrichr library Rummagene transcription factors
Set type: gene sets mined from supplementary tables of open-access papers
Resource: https://rummagene.com/

Genes (12):
- AURKA (aurora kinase A)
- CCND1 (cyclin D1)
- CDC7 (cell division cycle 7)
- CDKN1A (cyclin dependent kinase inhibitor 1A)
- CDKN1B (cyclin dependent kinase inhibitor 1B)
- CDKN2A (cyclin dependent kinase inhibitor 2A)
- CDKN2B (cyclin dependent kinase inhibitor 2B)
- E2F1 (E2F transcription factor 1)
- E2F2 (E2F transcription factor 2)
- KNSTRN (kinetochore localized astrin (SPAG5) binding protein)
- MCM10 (minichromosome maintenance 10 replication initiation factor)
- MCM2 (minichromosome maintenance complex component 2)

Set: PMC7690434-cancers-12-03081.nxml--TP53 TP53
Study: PMC7690434
